Organism: Danio rerio
Source: Gene Ontology annotations
Aspect: biological process
Evidence codes: IBA biological aspect of ancestor; IDA direct assay; IGI genetic interaction; IMP mutant phenotype

Genes annotated directly (7):
- crispld2 (cysteine rich secretory protein LCCL domain containing 2): acts upstream of or within, IMP PMID:22887593 | involved in, IBA
- grhl3 (grainyhead like transcription factor 3): acts upstream of or within, IMP PMID:24915580
- jag1b (jagged canonical Notch ligand 1b): acts upstream of or within, IGI with ZFIN:ZDB-GENO-100727-7 PMID:20431122; IMP PMID:20431122
- notch2 (notch receptor 2): acts upstream of or within, IGI with ZFIN:ZDB-GENO-980202-1068, ZFIN:ZDB-MRPHLNO-041207-6 PMID:20431122
- pitx2 (paired-like homeodomain 2): acts upstream of or within, IMP PMID:22125274
- specc1 (sperm antigen with calponin homology and coiled-coil domains 1): acts upstream of or within, IMP PMID:21703590
- specc1la (sperm antigen with calponin homology and coiled-coil domains 1-like a): acts upstream of or within, IDA PMID:21703590

GO term: face morphogenesis
The process in which the anatomical structures of the face are generated and organized. The face is the ventral division of the head.
Identifier: GO:0060325
Parent terms: is a anatomical structure morphogenesis; part of head morphogenesis; part of face development
